Organism: Mus musculus
Source: CellMarker 2.0
Tissue: Brain
Condition: Glioblastoma

Marker genes (3):
- Cd2 (CD2 antigen): experiment (PMID 34857027)
- Cd3d (CD3 antigen, delta polypeptide): experiment (PMID 34857027)
- Cd3e (CD3 antigen, epsilon polypeptide): experiment (PMID 34857027)

Cell type: T cell, Brain, Glioblastoma
Cell Ontology: CL:0000084
Papers: DropletQC: improved identification of empty droplets and damaged cells in single-cell RNA-seq data. Genome biology 2021 (PMID 34857027)
